# smooth muscle contraction

Organism: Caenorhabditis elegans
Source: Gene Ontology annotations
Aspect: biological process
Evidence codes: IMP mutant phenotype

A process in which force is generated within smooth muscle tissue, resulting in a change in muscle geometry. Force generation involves a chemo-mechanical energy conversion step that is carried out by the actin/myosin complex activity, which generates force through ATP hydrolysis. Smooth muscle differs from striated muscle in the much higher actin/myosin ratio, the absence of conspicuous sarcomeres and the ability to contract to a much smaller fraction of its resting length.

Genes annotated directly (1):
- zyx-1 (Zyxin): acts upstream of or within positive effect, IMP (occurs in spermatheca) PMID:34703987

Identifier: GO:0006939
Synonyms: visceral muscle contraction
Parent terms: is a muscle contraction
